microRNA set: Isg15
Species: Mus musculus
Database: miEAA, miRTarBase mature

microRNAs (5):
mmu-miR-129-5p, mmu-miR-1930-5p, mmu-miR-3086-3p, mmu-miR-5098, mmu-miR-5116
